microRNA set: beta-galactoside alpha-2,3-sialyltransferase activity (GO:0052798)
Species: Homo sapiens
Database: miEAA, GO Annotations indirect mature

microRNAs (7):
- hsa-miR-26a-5p
- hsa-miR-192-5p
- hsa-miR-1248
- hsa-miR-1237-3p
- hsa-miR-6868-3p
- hsa-miR-215-5p
- hsa-miR-526b-5p
